Organism: Homo sapiens
Source: DoRothEA, low-confidence levels D and E
Confidence scale: A (highest, curated) to E (lowest, predicted from motifs or co-expression)

Confidence E, positive mode of regulation (949):
AAAS, ABCC10, ABCF3, ABHD16A, ABHD17A, ACAP3, ACIN1, ACOT11, ACTN1, ACTN3, ACTR10, ACTR1B, ACTR5, ADAM11, ADGRG1, ADGRL1, ADPGK, ADSL, AGAP3, AKAP17A, AKAP8, AKAP8L, ALDH16A1, AMZ1, ANAPC2,
ANAPC5, ANKLE1, ANKLE2, ANKMY1, ANKRD11, ANKRD13C-DT, ANKRD27, ANKRD52, ANKS6, AP1G2, AP2A2, AP4M1, AP5M1, AP5Z1, APIP, APOBEC3A, APOBEC3B, APOBEC3C, APOM, ARFGAP1, ARFGAP2, ARHGAP17, ARHGAP4, ARHGAP45, ARHGEF1,
ARHGEF18, ARHGEF4, ARVCF, ASB6, ASIC4, ASPSCR1, ASXL1, ATAT1, ATG2A, ATG4D, ATP13A1, ATP2B2, ATP5MG, ATXN2L, ATXN7, ATXN7L3, AXDND1, B3GAT1, BABAM1, BAG6, BAHCC1, BAP1, BBLN, BCKDHA, BEND4,
BICRA, BRAT1, BRD2, BRD9, BRF1, BRPF1, BTBD6, BUD31, C1orf159, C1orf50, C1QTNF1, C1QTNF12, C2CD2L, C6orf136, C7, CABIN1, CABLES2, CABP7, CACNG3, CACTIN, CALD1, CALM1, CAMTA2, CAPN10, CAPN15,
CAPN5, CASC3, CASKIN1, CASZ1, CC2D1A, CC2D1B, CCAR2, CCDC142, CCDC157, CCDC43, CCDC57, CCNL2, CD2BP2, CDAN1, CDC37, CDK10, CDK11B, CDK16, CDK5RAP1, CDK9, CDYL2, CENATAC, CENPT, CEP104, CEP126,
CEP164, CEP250, CEP76, CFAP410, CFAP99, CFL2, CGAS, CHAC1, CHD3, CHERP, CHFR, CHORDC1, CHPF2, CHST15, CHTF18, CIAO1, CIC, CISH, CKMT1A, CKMT1B, CLASRP, CLCN2, CLCN7, CLDN18, CLDN23,
CLK2, CLK4, CMIP, CMTR1, CNN3, CNOT3, CNPPD1, COL24A1, COLEC11, COMMD4, COMT, CPSF1, CPSF4, CPSF7, CREM, CRIPAK, CRTC1, CRTC2, CRYAB, CSNK1G2, CSNK2B, CTC1, CTDP1, CTTN, CTXN3,
CUEDC1, CUL9, CWC25, CWF19L1, CXXC1, CYP11B1, CYP2S1, CYP4X1, DAXX, DBNL, DBT, DCAF15, DCAF17, DCBLD2, DDR1, DDX31, DDX39B, DDX41, DDX47, DDX51, DDX54, DDX56, DEF8, DEFB124, DELE1,
DENND1B, DENND1C, DGCR8, DGKQ, DGKZ, DHH, DHX16, DHX30, DHX38, DIDO1, DLG5, DMAP1, DMWD, DNAAF10, DNAH17, DNAJB12, DNAJC11, DNHD1, DNM2, DNMT1, DNPEP, DOK4, DPH1, DPH2, DPH6,
DPP9, DRC3, DRG2, DUOXA1, DUS1L, DUS3L, DVL3, DXO, DYNC1LI2, E2F4, E4F1, ECM2, EDC4, EEF1G, EFEMP2, EFHB, EGFL8, EGLN2, EHMT1, EHMT2, EIF2B1, EIF2B5, EIF2S3, EIF4H, ELAC2,
ELAVL1, EME2, EML3, ENOSF1, ENTPD4, ENTREP2, EP300, EP400, EP400P1, EPCIP, EPRS1, EPS8L2, ERCC3, ERI3, ERVK3-1, ESS2, EVA1C, EWSR1, EXOC3, EXOSC10, EXOSC2, EXOSC5, EXOSC8, EXOSC9, EYA2,
F10, FAAP100, FAAP20, FAM174C, FAM181B, FAM222B, FARS2, FASTKD4, FAXC, FBLN2, FBRS, FBRSL1, FBXL12, FBXL6, FBXO41, FCHSD1, FCSK, FER1L5, FGF22, FGFR1, FHIP1B, FHOD1, FIZ1, FKRP, FLAD1,
FMN2, FMNL3, FN3KRP, FNBP4, FOXN4, FPGS, FUS, FYN, FYRD1, FZD3, G6PD, GAK, GALNT7, GART, GATD1, GBA2, GBF1, GCN1, GDPD3, GGA1, GGA3, GIGYF1, GIT1, GJC3, GLI4,
GLP1R, GMEB2, GON4L, GORAB, GPAA1, GPAT3, GPATCH1, GPC2, GPD1, GPS1, GPS2, GPX1, GPX3, GRIPAP1, GRK2, GTF2H4, GTF3C1, GTF3C2, GTF3C4, GTF3C5, GTPBP2, HADHA, HADHB, HARS1, HAUS7,
HDAC3, HDAC6, HECTD3, HGS, HMGB1, HMGXB3, HORMAD1, HORMAD2, HOXD13, HPCAL1, HPS1, HRC, HSPE1, HSPE1-MOB4, HTR5A, HTT, HYI, IARS2, ICE1, IDH3B, IDH3G, IFT122, IGHMBP2, IKBKB, IKBKG,
ILF3, INCA1, INKA1, INPPL1, INSYN2A, INTS1, INTS11, INTS15, IPO8, IQCE, IRGQ, IRX6, IVNS1ABP, JARID2, JPH2, KAT5, KAT8, KATNB1, KATNIP, KCNAB3, KCNJ10, KCNJ3, KCNJ5, KCNK18, KCNQ3,
KCTD13, KDM4B, KIF13A, KIF19, KIF1C, KIF21B, KLHDC4, KLHL13, KMT2B, KRABD3, KRT75, KRT9, KRTAP9-2, KXD1, L3MBTL2, LAMC3, LASP1, LEMD2, LENG8, LIN37, LINC02693, LKAAEAR1, LMF1, LMF2, LRCH4,
LRR1, LRRC14, LRRC41, LRWD1, LSM8, LTO1, LY6G5B, LYPD3, LYRM4, LZTR1, MAD1L1, MAD2L1BP, MAEA, MAGEC3, MAN2A2, MAN2C1, MANBA, MAP2K2, MAP2K3, MAP2K7, MAP3K14, MAP3K7, MAP6, MAPK8IP2, MAPK8IP3,
MAPKAPK3, MAPKBP1, MARCHF9, MAST2, MAU2, MBD1, MBD6, MBNL2, MCM3AP, MCM7, MCRS1, MCU, MDC1, MED12, MED15, MED16, MED24, MED26, MED29, MEGF8, METTL17, METTL3, MIDEAS, MINK1, MLLT1,
MLLT6, MMP7, MMS19, MOGS, MOK, MROH1, MRPL11, MRPL38, MSTO1, MTA1, MTG1, MTG2, MTMR1, MTNAP1, MUC4, MUTYH, MXI1, MYBBP1A, MYH3, MYO18A, MYT1L, MZF1, N4BP2, NBEAL2, NBL1,
NCAPH2, NCLN, NCOA2, NCOR2, NDC1, NDOR1, NDST2, NDUFV1, NEFH, NELFA, NELFCD, NELFE, NEURL4, NFATC2IP, NFRKB, NGEF, NISCH, NKTR, NKX3-2, NLRC5, NLRX1, NOC4L, NOL6, NOSIP, NOX5,
NPAS2, NPEPL1, NPHS1, NPIPA3, NPLOC4, NR2F1, NRG3, NSMCE4A, NSMF, NSUN2, NSUN5, NUDT22, NUP205, NUP85, NXF1, OPRL1, OR9A2, OSBP2, OTUB1, OTUD5, OXA1L, P2RY11, P3H1, PAF1, PALS2,
PARP16, PARP6, PAXIP1, PAXX, PCBD2, PCIF1, PCNX3, PDAP1, PDE10A, PDSS1, PDXDC1, PEG3, PELP1, PER1, PES1, PEX16, PFAS, PHF12, PHKG2, PHOX2A, PHRF1, PI4KB, PIAS3, PIDD1, PIGG,
PIGQ, PIH1D1, PIN4, PIP4P1, PITX1, PLEC, PLK3, PLPPR2, PLXNB1, PLXNB2, PMF1, PMPCA, PNKP, PNO1, POFUT2, POLD1, POLDIP3, POLE, POLG, POLM, POLR2E, POLRMT, POM121, POM121C, POU3F1,
POU4F1, POU5F2, PPIB, PPIL2, PPP1R12C, PPP5C, PPP6R1, PPP6R2, PQBP1, PRCC, PRDM10, PRDM15, PRDX1, PRKAG2, PRKRIP1, PRMT8, PROM1, PRPF31, PRPF8, PRR14, PRRC2A, PRSS57, PRUNE2, PSMD1, PSMD12,
PSME4, PSMG2, PSTPIP1, PTCD1, PTGES2, PTGR1, PTK6, PTPN23, PTPRM, PXDN, PYROXD2, QRICH1, QTGAL, QTRT1, RABGGTA, RABL2A, RABL2B, RABL6, RAI2, RANBP3, RAPGEFL1, RAVER2, RBBP5, RBCK1, RBM19,
RBM28, RBM39, RC3H2, RDH10, REST, REXO1, RGL4, RHBDD3, RHOT2, RLN3, RMDN1, RNASEK, RNF11, RNF126, RNF220, RNF31, RNF32, RNF4, RNPEPL1, RNPS1, RPL21, RPL7, RPS10, RPS10-NUDT3, RPS11,
RPS24, RPS27, RPS6KA1, RPS6KA2, RPS6KB2, RPUSD1, RTEL1, RTEL1-TNFRSF6B, RUBCN, RUSF1, RXRB, RYR2, SAP30BP, SARS2, SBF1, SCAF1, SCAP, SDR39U1, SEC16A, SECISBP2, SEMA5B, SEPTIN4, SEPTIN9, SERTAD2, SETD1A,
SETD1B, SETD6, SETDB1, SF1, SF3A2, SFI1, SFPQ, SFSWAP, SGK2, SGSH, SGSM2, SGSM3, SGTA, SH2B1, SHANK2, SHISA5, SIN3B, SKAP1, SKIC2, SKIDA1, SLC12A9, SLC13A2, SLC13A5, SLC16A10, SLC22A12,
SLC25A30, SLC25A44, SLC26A10P, SLC26A11, SLC35B1, SLC35H1, SLC39A13, SLC4A8, SLC66A1, SLC67A1-AS, SLC75A1, SLC8B1, SLC9A8, SLCO4A1, SLCO5A1, SLX4, SMARCD1, SMOC2, SMPD2, SMPD4, SNAPC4, SNRNP200, SNX14, SON, SORBS1,
SPEG, SPG7, SPNS1, SPPL2B, SPRY1, SRCAP, SRD5A1, SREBF1, SRPK3, SRRM2, SRRT, SRSF11, SRSF5, ST13, ST6GALNAC6, STAM, STARD3, STAT2, STK11IP, STK25, STRADA, STRIP1, STRN4, SUDS3, SUPT5H,
SUPT6H, SUPV3L1, SYBU, SYMPK, SZT2, TACC2, TAF1C, TAF6L, TAFAZZIN, TALDO1, TAOK2, TATDN2, TBC1D24, TBL3, TBP, TCERG1, TCF25, TCF3, TCIRG1, TCOF1, TDRP, TELO2, TEN1-CDK3, TENT4A, TEPSIN,
TEX47, TFEB, TGFBR1, THAP7, THOC6, THOC7, TJAP1, TMEM131, TMEM175, TMEM222, TMEM239, TMEM254, TMEM256-PLSCR3, TMEM259, TMEM39B, TMEM52, TMEM59, TMEM94, TMUB2, TNFRSF17, TNNI1, TNPO2, TNRC6C, TNS4, TNXB,
TOP3A, TOX2, TPCN2, TRABD, TRAP1, TRAPPC14, TRAPPC5, TREX2, TRIM11, TRIM26, TRIM3, TRIM39, TRIM62, TRIM65, TRMT2A, TRMT61A, TRMU, TRPC4AP, TSC2, TSN, TSNAX, TTC31, TUBGCP2, TUBGCP6, TXLNB,
TXNL4A, TXNRD2, TYK2, TYMS, U2AF1L4, UBA2, UBE2I, UBXN11, ULK3, UNK, URGCP, UROD, USF1, USP1, USP12, USP19, USP20, USP24, USP3, USPL1, UVSSA, VARS1, VAT1, VAX2, VCF1,
VDAC2, VEZF1, VMAC, VPS16, VPS33B, VPS39, VPS4A, VPS51, VPS52, WDFY3, WDR45, WDR47, WDR55, WDR74, WDR83, WDR90, WRAP53, WRAP73, WTIP, XAB2, XAGE2, XAGE3, XPNPEP3, XRCC3, YJU2B,
YTHDC2, YWHAH, ZBTB17, ZBTB40, ZBTB48, ZCCHC8, ZDHHC1, ZDHHC18, ZDHHC8, ZFYVE27, ZFYVE28, ZGPAT, ZGRF1, ZIM2, ZMIZ2, ZNF142, ZNF202, ZNF234, ZNF263, ZNF276, ZNF3, ZNF316, ZNF317, ZNF324, ZNF333,
ZNF414, ZNF446, ZNF500, ZNF512B, ZNF513, ZNF517, ZNF576, ZNF580, ZNF598, ZNF628, ZNF653, ZNF687, ZNF7, ZNF707, ZNF710, ZNF75A, ZNF783, ZNF865, ZSCAN25, ZSCAN30, ZSCAN5A, ZSWIM8, ZXDC, ZZEF1

Transcription factor: ZNF335 (zinc finger protein 335)
